viral exocytosis
Macaca mulatta, Gene Ontology annotations

The exit of a fully formed virion particles from the host cell by exocytosis via a host vesicle.

Identifier: GO:0046754
Synonyms: viral egress by exocytosis
Parent terms: is a non-lytic viral release
Aspect: biological process
Evidence codes: IEA electronic annotation

Genes annotated directly (1):
- ARL8B (ADP ribosylation factor like GTPase 8B): involved in, IEA
